Cell type: Intestinal stem cells, Intestine
Species: Mus musculus
Database: singleCellBase
Papers: Parasitic helminths induce fetal-like reversion in the intestinal stem cell niche | Self-organization and symmetry breaking in intestinal organoid development | Replicational Dilution of H3K27me3 in Mammalian Cells and the Role of Poised Promoters | Ascl2-Dependent Cell Dedifferentiation Drives Regeneration of Ablated Intestinal Stem Cells | Cycling Stem Cells Are Radioresistant and Regenerate the Intestine
Tissue: Intestine

Markers, PMID 29950724 (2):
- Olfm4 (olfactomedin 4)
- Lgr5 (leucine rich repeat containing G protein coupled receptor 5)

Markers, PMID 31019299 (1):
Lgr5

Markers, PMID 32027840 (1):
R26Ryfp

Markers, PMID 32027840 (1):
R26Ryfp

Markers, PMID 32084390 (1):
Cdca7

Markers, PMID 32726617 (1):
Msi1

Markers, PMID 32726617 (6):
- Ascl2 (achaete-scute family bHLH transcription factor 2)
- Gkn3 (gastrokine 3)
- Jun (Jun proto-oncogene, AP-1 transcription factor subunit)
- Lypd8l (LY6/PLAUR domain containing 8 like)
- Olfm4 (olfactomedin 4)
- Pdgfa (platelet derived growth factor, alpha)

Markers, PMID 32726617 (2):
- Ascl2 (achaete-scute family bHLH transcription factor 2)
- Igfbp
